Organism: Homo sapiens
Source: Harmonizome dataset InterPro Predicted Protein Domain Annotations
Set type: protein domain
Association: protein-protein domain associations by sequence similarity to domain signatures
Measurement: association by computational motif search

Genes (10):
- ENPP7 (ectonucleotide pyrophosphatase/phosphodiesterase 7)
- ENPP2 (ectonucleotide pyrophosphatase/phosphodiesterase 2)
- PIGN (phosphatidylinositol glycan anchor biosynthesis class N)
- PIGG (phosphatidylinositol glycan anchor biosynthesis class G (EMM blood group))
- ENPP4 (ectonucleotide pyrophosphatase/phosphodiesterase 4)
- ENPP3 (ectonucleotide pyrophosphatase/phosphodiesterase 3)
- PIGO (phosphatidylinositol glycan anchor biosynthesis class O)
- ENPP1 (ectonucleotide pyrophosphatase/phosphodiesterase 1)
- ENPP5 (ectonucleotide pyrophosphatase/phosphodiesterase family member 5)
- ENPP6 (ectonucleotide pyrophosphatase/phosphodiesterase 6)

Gene set: Type I phosphodiesterase/nucleotide pyrophosphatase/phosphate transferase
Link: https://www.ebi.ac.uk/interpro/entry/IPR002591
